# CFH

Organism: Homo sapiens
Source: Harmonizome dataset Pathway Commons Protein-Protein Interactions
Set type: interacting protein
Association: protein-protein associations from low-throughput or high-throughput protein-protein interaction data
Measurement: association by data aggregation

complement factor H. This gene is a member of the Regulator of Complement Activation (RCA) gene cluster and encodes a protein with twenty short consensus repeat (SCR) domains. This protein is secreted into the bloodstream and has an essential role in the regulation of complement activation, restricting this innate defense mechanism to microbial infections. Mutations in this gene have been associated with hemolytic-uremic syndrome (HUS) and chronic hypocomplementemic nephropathy. Alternate transcriptional splice variants, encoding different isoforms, have been characterized. [provided by RefSeq, Oct 2011] (NCBI Entrez Gene Database, 3075)

Genes (199):
A1BG, A2M, ADM, ADRA1B, AGA, AHSG, ALB, AMBP, AMPD3, AP1M1, AP4E1, APCS, APOA1, APOA2, APOA4, APOC1, APOC2, APOC3, APOE, APOM, ASPM, ATM, C1R, C1S, C3,
C4A, C4BPA, C4BPB, C6, C9, CABLES1, CACNA1I, CAMTA1, CD5L, CDC45, CDCP1, CEP44, CFB, CFD, CFHR1, CFI, CFP, CHKB, CLCA2, CLU, CNOT1, COL6A6, CP, CR1, CR2,
CRB1, CROT, CRP, CST3, DCD, DDB1, DERL1, DGKG, DICER1, DMD, DMP1, DNA2, DUOX1, EP300, EPYC, ETF1, EXOC6, F2, F7, FGA, FGB, FGG, FN1, GABBR1, GARIN5B,
GC, GCC2, GCN1, GFAP, GJC2, GRAP2, GRB2, GSN, HBA2, HP, HPR, HPX, HRG, IGDCC4, IGFALS, IGHG1, IGHG2, IGKC, IGLC2, IGLL5, ITGA2, ITGAM, ITGB5, ITIH1, ITIH2,
ITIH4, JARID2, KCNMA1, KIAA0232, KIAA0753, KIRREL1, KLC1, KLK3, KNG1, KRT1, KRT10, KRT13, KRT14, KRT16, KRT5, KRT6A, KRT6B, KRT9, LAT, LBP, LDB3, LUM, MIA2, MYL4, MYLK3,
NCOA3, NLRC4, NPHS1, OBSL1, OPTN, OR2T6, OR3A2, OR8D2, ORM2, PALB2, PCDH1, PCED1B, PDE4B, PDZRN4, PEG3, PF4V1, PHC3, PLA2G4F, PLAG1, PLG, PON1, PON3, PPBP, PROS1, PRSS3,
PRSS3P2, PTX3, QTRT2, RANBP2, RANBP3, RESF1, RLF, RYR2, SAA2, SAA4, SACS, SCAF1, SCN5A, SELL, SERPINA1, SERPIND1, SERPING1, SETX, SGO2, SH3BP5, SHBG, SLA2, SLC1A5, SLC25A13, SLC9A8,
SMAD3, SORBS3, SPAST, SPATA31A7, SPTLC2, ST13, THBS1, THRAP3, TIAM1, TLN2, TRAPPC11, TRIM33, TSC22D1, TTN, TTPAL, TTR, UBE2L3, VDR, VTN, VWF, YTHDC1, ZBTB16, ZNF232, ZNF292

Link: http://www.ncbi.nlm.nih.gov/gene/3075
